Factor: Setd1a (SET domain containing 1A)
Organism: Mus musculus
Source: ChIP-Atlas target genes
Method: ChIP-seq peaks within 1 kb of the transcription start site, averaged over public experiments; at most 1,000 genes are listed

Genes ranked by mean peak score (1000):
Dagla, Aldh18a1, Gpr137, Bad, Ddx17, Slc39a10, Hnrnpa2b1, Cbx3, Slc25a25, Epc2, Xpo7, Mrps15, Sugp2, Armc6, Ap1g1, Cpsf1, Septin7, Knstrn, Gabarap, Eif4g2, Denr, Strbp, Ubr4, Srek1ip1, Cwc27,
Dcp1a, Qrich1, Mrpl44, Ddost, Cdk12, Ube2j2, Taco1, Rbm39, Rab33b, Ptcd2, Mrps27, Mtg1, Dffb, Cep104, Mrpl21, Ighmbp2, Dus1l, Psma2, Mrpl32, Oga, Psmd3, Kat8, Upf1, Asah1, Kmt2a,
Ehmt1, Sprtn, Exoc8, Rexo1, Tspan4, Polr2l, Mbtps1, Trp53rkb, Spg7, Nudt3, Kctd5, Ddx42, Ccdc47, Rptor, Txnl4a, Naa12, Puf60, Ntrk2, Rabl6, Herc4, Rad54l2, Naa35, Crtc1, Rbsn, Cherp,
Slc35e2, Dicer1, Nup50, Wdr77, Atp5pb, Usp30, Szrd1, Mapkapk5, Eif4a3, Drg2, Yeats4, Rpl34-ps1, Rpl34, Rad23a, Rab3gap2, Phrf1, Opa1, Styxl1, Mdh2, Aars2, Zfp866, Smg7, Akirin1, Dynlt2a2, Dynlt2a3,
Vdac2, Med23, Exd1, Chp1, Tyw3, Cryz, Uspl1, Dohh, Nelfa, Banp, Zfp959, Ints13, Fgfr1op2, Wdr18, Nadk, Gmcl1, Zfp119a, Ep400, Zfp672, Yipf2, Timm29, Ermardl2, Cnot6, Rpl22, Tcea1,
Hp1bp3, Pomt1, Tcte3, Hemk2, Slc39a13, Rps12, Smarca5, Mrpl11, Ndufb1, Cpsf2, Mapk14, Por, Rps19, Cdt1, Vps51, Atp6v0d1, Scamp5, Ccdc57, Xpo5, Polh, Mrpl39, Rgl2, Zfp335, Mrpl58, Dync1li1,
Ermardl1, Srp19, Cmc2, Cenpn, Raver1, Preb, Ccdc85c, Rab35, Zfp276, Vps9d1, Taf15, Rcc1l, Nol12, Supt5, Rpl18a, Psmb2, Tma16, Slbp, Wasl, Ttc14, Ptrhd1, Cenpo, Trrap, Dpy19l4, Cdiptos,
Cdipt, Sh3bp5l, Palb2, Dctn5, Exosc10, Tbc1d14, Ppm1l, Uqcrc1, Fbxw8, Hspa4, Pip5k1c, Hsf1, Bop1, Wiz, Micos10, Zc3h18, Msra, Fbxo33, Mettl2, Nme1, Dpp9, Zbtb40, Ttc4, Mlst8, Cog2,
Psmd5, Tmem68, Tgs1, Exosc6, Rbm34, Lrpprc, Zfat, Mrpl30, Mitd1, Stard7, Cxxc1, Sae1, Zfp433, Gm32687, Polr2j, Klhdc4, Polg, Tbc1d7, Ssbp1, Ireb2, Pex14, Slc9d1, Dcun1d2, Kpna6, Pex3,
Adat2, Zbtb17, Hps5, Gtf2h1, Srrm1, Zfp511, Tubgcp2, Sars2, Mrps12, Cdc34, Chordc1, Arf3, Rpl29, Leng8, Smu1, Siah1b, Mcrs1, Sugp1, Mau2, Fam227a, Cby1, Kctd3, Stx16, Pcif1, Daxx,
Iqch, Aagab, Cacybp, Pop7, 5730455P16Rik, Ercc6l2, Tigd5, Eef1d, Tomm7, Dot1l, Rps19bp1, Flcn, B4galt7, Irgq, Hmgxb4, Ddx39a, Dhx16, Zfp119b, Pcbp2, Bms1, Nvl, Tab1, Vdac3, Cc2d1a, Brme1,
Rraga, Ermard, Wdtc1, Ambra1, Pih1d2, Nkapd1, Mrps28, B230219D22Rik, Smc3, Mob1a, Get4, Mrps31, Txnl4b, Dhx38, Pdcd5, Polr2e, Taf9, Rad17, Ak6, Atp5mc2, Nup54, Med1, Sod2, Rbbp5, Phf12,
Adgrv1, Bbs2, Cfap97, Rhbdd3, Ewsr1, Dnttip2, Ddhd2, Sppl2b, Myl12a, Lsm7, Tsn, Cactin, Mrps11, Mrpl46, Gipc1, Polr3b, Nol7, Rnpc3, Atxn7l2, Upf3a, Map2k2, Zfp664, Ccdc92, Mto1, Rnf26,
Trim41, Chmp6, Dnajc11, Utp20, Pgap3, Gpatch8, Fra10ac1, Rpl19, Calm3, Gga1, Frat2, Ndufs7, Lsg1, Rpf1, Actl6a, Dcaf10, Ankrd40, Ptdss1, Mterf3, Dlst, Tomt, Lamtor1, Ube2d3, Cdc16, Mospd3,
Raly, Trp53rka, Eif1ad, Banf1, Slc35b1, Sap18b, Sap18, Sf3a3, Safb2, Safb, Dnmt1, Get1, Ccser2, Mrpl20, Rps7, Mtmr14, Snrpd3, Gucd1, Rpl7a, Med22, Dus2, Ddx28, Atf7, Ndufs1, Eef1b2,
Wdr70, Rps3a1, Tatdn3, Nsl1, Eif4e2, Mtx1, Nacc1, Hdac2, Htatsf1, Lamp1, Hspa9, Coq9, Ciapin1, Utp3, Them6, Psph, Cct6a, Jrk, Atg12, Ap3s1, Tepsin, Ndufaf8, Zfp37, Dhodh, Tnrc6a,
Tcf25, Anapc15, Ube2i, Map2k7, Nudt15, Psmg1, Tmem222, Ppp4r3b, Ankle2, Prkdc, Mcm4, Cct8, Tas1r1, Nol9, Utp18, Mbtd1, Rmp64, Rapgef6, Wasf2, Iba57, Cep85, Stx12, Atrnl1, Cyc1, Srsf10,
Sin3b, Eps15l1, Rbm26, Tm9sf2, Rpn2, Mroh8, Borcs7, Cnpy3, Pcnt, Hmbs, Rps23, Taf3, Rpl26, Oxnad1, Dph3, Api5, Zcchc4, Klhdc8b, Ccdc71, Zfp638, Tmem167b, Mrpl1, Pds5b, Zbtb41, Coa8,
Bag5, Mettl16, Ppp3r1, Dnajb12, Dnajb4, Rbx1, Mettl25, Ccdc59, Capn15, Mtch2, Srd5a1, Nsun2, Ppil4, Fus, Bnip2, Armc8, Fubp1, Ubac2, Man1b1, Lig4, BC005537, Smg9, Tcp11l2, Cops8, Sec22b,
Zzz3, Smdt1, Cul2, Fam53c, Wdr45b, Dnaja2, Ybey, Mcm3ap, Rps20, Nubp1, Nploc4, Cd164, Uros, Bccip, Ndufa12, Tmed4, Coq5, Champ1, Dpp8, Tomm22, Ogfod3, Hexd, Sart3, Iscu, Naxd,
Lonp1, Catsperd, Lsm4, Wdr25, Wars1, Mlec, Ipo8, Srgap2, Fam72a, Edc4, Pfdn4, Mettl9, Noct, Tsga10, Dhx30, Tmem260, Ncbp3, Rad21, Mfsd8, Snrpb2, Ankrd13a, Timm44, Ankfy1, Dmac2, Rita1,
Ddx54, Mrpl12, Fam149b, Ecd, Exd2, Psmd7, Urgcp, Rock1, Psip1, Ndufs3, Kbtbd4, Mia2, Smim10l1, Mrps10, Map4k1, Eif3k, Creld2, Alg12, Ythdf1, Isy1, Prdm10, Zfp963, Zranb2, Tmem248, Sec13,
Rer1, Morn1, Stxbp4, Cox11, Snrnp27, Actr3, Wdr27, Cdc5l, 1600012H06Rik, Nucleolin, Mrps18c, Helq, Slc15a4, Immt, Tbcd, Abhd13, Zfp628, Nsfl1c, Naa25, Smg8, Gosr2, Ipo9, Tubg1, Retreg3, 2310033P09Rik,
Ppip5k2, Gin1, Eftud2, Dnaaf19, Sf3a2, Plekhj1, Cln8, Septin11, Mrpl9, Rpsa, Cep63, Anapc13, Rae1, Vps13d, Diaph1, Nup133, Dnajc19, Ranbp3, Ndufa9, Mmaa, Armh3, Gpr108, Cyrib, Oxr1, Bag6,
Nol8, Cenpp, Mapkap1, Ppp1r8, Ppp1r11, Atp13a1, Supv3l1, Galk2, Cops2, Ndufa10, Eed, Dpf2, Abhd18, Mtrr, Fastkd3, Cdc37, Trappc5, Larp4, Polr3f, Dzank1, Slc39a7, Rxrb, Hsp90aa1, Tars2, Myl12b,
Ccnt2, Map7d1, Ptcd1, Cpsf4, Mtmr9, Atp6v0c, Zfp661, Aaas, Tut7, Cox7a2l, Galnt10, Rpl9, Lias, Endov, Mrps14, Ndufab1, Sucla2, Btbd10, Nphp4, Kcnab2, Rbm25, Fam8a1, Mrps5, Snrpa1, Frat1,
Tmem116, Erp29, Atg101, Drg1, Zfp219, Golga3, Sart1, Rsrc1, Smim7, Psmb6, Gfod2, Cct5, Atpsckmt, Hnrnph1, Efcab14, Psma1, Syvn1, Ndrg3, Wipi2, Ndufb7, Aldh4a1, Krr1, Ndufv1, Cstf2t, Acaa1a,
Rpl37, Med4, Ppp6r1, Ndel1, Tmem250, Piga, Ddx56, Thap4, Sash1, Dut, U2surp, Tubd1, Rps6kb1, Sys1, Ino80, Golga1, Brf2, Erlin2, Dmap1, Eif4b, Ptcd3, Polr1a, Lyrm4, Fars2, Anapc10,
Abce1, Akt2, Atg4b, Gorasp2, Naa40, Lsm6, Secisbp2, Hjurp, A730008H23Rik, Snx5, Mgme1, Dcp1b, Haus1, Mydgf, Paxip1, Ppp1r37, Uqcrh, Lrrc41, Tmco1, Smarca4, Zfpl1, Cdca5, Ss18, Rpl10a, Nutf2,
Sdf4, B3galt6, Tufm, Map3k7, Haspin, Actn4, Chrac1, Ints10, Tor1aip2, Tor1aip1, Rpl21, Rab1b, Commd1, Brap, Acad10, Uchl5, Ro60, Rce1, Clpx, Ccz1, Aktip, Nudt5, Cdc123, Pet117, Kat14,
Nbn, Brd7, Tomm20, Smarcb1, Mphosph10, Mcee, Prelid3b, Setd1a, Slc61a1, Rnf185, Ubxn1, Cops7a, AU041133, Arf1, Atg16l2, Atf2, Acp2, Tbck, Aimp1, Ephb2, Mrpl37, Cyb5rl, Snw1, Dguok, Snx12,
Phaf1, Chmp3, Pnn, Ptov1, Phb2, Emg1, Csnk1a1, Fdxacb1, Cfap68, Wasf1, Cdc40, Ankrd13c, Mettl22, Med17, Eif5, Smn1, Dgat2, Otub1, Poldip3, Cnot10, Mrpl38, Tmem101, Ndufa6, Ddx20, Slc66a3,
Zfp580, Mbd3, Edrf1, Ndufaf1, Adrm1, Nuf2, Uchl3, Srsf1, Nmnat1, Lzic, Mtif2, Nsun3, Atp5f1a, Rpl38, Usp8, Stam, Grb2, Atad3a, Nup58, Zfp524, Fiz1, Nudcd3, Mrpl45, Fbxl14, Dnajc13,
Srsf5, Srr, Smg6, Rps10, Psmg3, Mcph1, Mmadhc, G3bp2, Rfesd, Tada3, Arpc4, Mrps35, Aar2, Stx18, Zfp668, Taf8, Eif4h, Tnpo3, Txn2, Mtres1, Rnf166, Ctu2, Fam162a, Mix23, Cc2d1b,
Kctd2, Atp5pd, Eral1, Bzw1, Mrpl48, Ints12, Gstcd, Nudt1, Birc6, Gpr19, Chchd2, Akap11, Wdr36, Trmt10c, Pola2, Ccdc124, Actb, Adprs, Trap1, Wdsub1, Gtf2a2, Ralgapb, Rexo4, Rnf7, Ctnnb1,
Chmp7, Cog6, Ncbp2, Ncbp2as2, Nip7, Cog8, Madd, Tti1, Tm9sf1, Rprd1b, Polr2c, Zfp408, Exosc4, Hinfp, Gins4, Fibp, Pole3, 4933430I17Rik, Ddx46, Ddx59, Alkbh5, Eif3f, Icmt, Pik3r3, Zc3h14,
Eapp, Aip, Zfp868, Dctn4, Hspe1, Hspd1, N4bp2l2, Mbd2, Zfp213, Eif3b, Trub2, Noc4l, Ddx51, Yif1b, Mrpl54, Dcaf15, Senp5, Zbtb21, Vmp1, Rps6, Lcmt2, Mapda, Top3b, Parp6, Trappc9,
Cfap20, Zc3hc1, Fam98a, Katnal1, Hnrnpf, Fbxw5, C8g, Kash5, Hbs1l, Sphk2, Pigc, 4930558K02Rik, Wdr4, Arih2, Wdr43, Slc39a3, Rpl18, Tdp2, Acot13, Stoml2, Pcgf1, Csnk2a2, Tfg, Slc33a1, Nptn,
Rpl32, Mrpl19, Ube2d2a, Dennd6b, Clptm1, Commd2, Ube2v1, Thumpd3, Ube2g2, Wdr48, Tut1, Dars1, Pithd1, Garin5a, Emc10, Abhd16a, Ptrh2, Atg16l1, Tstd2, Ncbp1, Thap1, Ca7, C1qbp, Mrpl40, Hira,
Pcid2, Cul4a, Ccdc12, Qrsl1, Mysm1, Mrps7, Gga3, Inava, Smg5, Lsm14a, Celf1, Sugct, Mplkip, Nfyc, Herc1, Trim23, Trappc13, Shld3, Slc35e1, Cenpu, Zxdc, Rpl27a, Pdss2, Tmx3, Ubox5
